Relations of Homo sapiens RPS16 in curated interaction databases, through Pathway Commons (part 1 of 2)

RPS16 interacts with AAR2 (BioGRID) [PMID 28515276]; AATF (BioGRID) [PMID 31363146]; ABCE1 (BioGRID) [PMID 35271311]; ABCF2 (BioGRID) [PMID 35271311]; ABT1 (BioGRID) [PMID 33961781]; ACAD11 (BioGRID) [PMID 35271311]; ACE2 (BioGRID) [PMID 36057605]; ACTA2 (BioGRID) [PMID 22939629]; ADAR (BioGRID) [PMID 35271311]; ADSS2 (BioGRID) [PMID 27684187]; AGR2 (BioGRID) [PMID 30575818]; AHSA1 (BioGRID) [PMID 26693507]; ALYREF (BioGRID) [PMID 35271311]; ANKHD1 (BioGRID) [PMID 35271311]; ANKRD17 (BioGRID) [PMID 35271311]; ANLN (BioGRID) [PMID 31586073]; API5 (BioGRID) [PMID 27684187]; APOBEC3F (BioGRID) [PMID 33961781]; APP (BioGRID) [PMID 21244100, 21832049]; AR (BioGRID) [PMID 32814769]; ARF1 (BioGRID) [PMID 35844135]; ARIH2 (BioGRID) [PMID 31253590]; ASB14 (BioGRID) [PMID 24337577]; ASB15 (BioGRID) [PMID 24337577]; ASCC1 (BioGRID) [PMID 35271311].
RPS16 interacts with ASCC3 (BioGRID) [PMID 35271311]; ASPH (BioGRID) [PMID 35271311]; ASXL2 (BioGRID) [PMID 36180891]; ATG13 (BioGRID) [PMID 35271311]; ATG4B (BioGRID) [PMID 35271311]; ATG5 (IntAct) [PMID 17353931]; ATP5ME (BioGRID) [PMID 22939629]; ATP6V0D1 (BioGRID) [PMID 26344197]; ATXN2 (BioGRID) [PMID 35271311]; ATXN3 (BioGRID) [PMID 30455355]; AURKA (BioGRID) [PMID 23443559]; AURKB (BioGRID) [PMID 23443559, 31586073]; AVEN (BioGRID) [PMID 35271311]; BAG2 (IntAct) [PMID 18457437]; BAP1 (BioGRID) [PMID 35446349]; BBX (BioGRID) [PMID 33961781]; BHLHA15 (IntAct/BioGRID) [PMID 28514442, 33961781]; BIRC3 (BioGRID) [PMID 30948266]; BLM (BioGRID) [PMID 33961781]; BMS1 (BioGRID) [PMID 33961781]; BRCA1 (BioGRID) [PMID 26831064]; BRD4 (BioGRID) [PMID 30554943, 31239290]; BRIX1 (BioGRID) [PMID 35271311]; BTF3 (BioGRID) [PMID 33644029]; BTF3L4 (BioGRID) [PMID 35271311].
RPS16 interacts with BTRC (BioGRID) [PMID 36199071]; BYSL (BioGRID) [PMID 33961781, 35271311]; BZW2 (BioGRID) [PMID 35271311]; C1orf87 (IntAct/BioGRID) [PMID 30021884]; CAND1 (IntAct/BioGRID) [PMID 21145461]; CAPRIN1 (BioGRID) [PMID 35271311]; CAPZB (BioGRID) [PMID 35271311]; CASC3 (BioGRID) [PMID 35271311]; CAVIN3 (BioGRID) [PMID 22939629]; CCDC124 (BioGRID) [PMID 35271311]; CCDC137 (BioGRID) [PMID 33961781]; CCDC140 (BioGRID) [PMID 33961781]; CCDC47 (BioGRID) [PMID 35271311]; CCDC86 (BioGRID) [PMID 35271311]; CCNF (BioGRID) [PMID 36114006]; CCNT1 (BioGRID) [PMID 35271311]; CD81 (BioGRID) [PMID 23463506]; CDC5L (BioGRID) [PMID 11101529]; CDH2 (BioGRID) [PMID 22939629]; CDK13 (BioGRID) [PMID 35271311]; CDK2 (IntAct/BioGRID) [PMID 17353931, 21319273]; CDK5RAP2 (IntAct) [PMID 35709258]; CDK7 (BioGRID) [PMID 36042349]; CDK9 (BioGRID) [PMID 26209609]; CDKN1A (BioGRID) [PMID 23443559].
RPS16 interacts with CENPQ (IntAct/BioGRID) [PMID 26496610, 35271311]; CEP250 (BioGRID) [PMID 23443559]; CEP57 (BioGRID) [PMID 23443559]; CEP76 (BioGRID) [PMID 23443559]; CFTR (IntAct) [PMID 29924966, 36012204]; CHD3 (BioGRID) [PMID 28977666, 33961781]; CHD4 (BioGRID) [PMID 28977666]; CHERP (BioGRID) [PMID 33961781]; CHMP4B (BioGRID) [PMID 31586073]; CHMP4C (BioGRID) [PMID 31586073]; CIC (BioGRID) [PMID 29844126]; CIT (BioGRID) [PMID 31586073]; CKAP4 (BioGRID) [PMID 35271311]; CKAP5 (IntAct/BioGRID) [PMID 26496610]; CKMT2 (BioGRID) [PMID 35271311]; CMSS1 (BioGRID) [PMID 33961781]; CMTR1 (BioGRID) [PMID 30320910]; CNBP (IntAct/BioGRID) [PMID 17353931]; CNOT2 (BioGRID) [PMID 35271311]; COPS5 (IntAct/BioGRID) [PMID 21145461]; CRNKL1 (BioGRID) [PMID 35271311]; CSNK2A1 (BioGRID) [PMID 35271311]; CSNK2A2 (BioGRID) [PMID 35271311]; CTBP1 (IntAct) [PMID 31041561]; CTCF (BioGRID) [PMID 30459231, 33961781, 35271311].
RPS16 interacts with CTNNB1 (BioGRID) [PMID 27684187]; CUL1 (IntAct/BioGRID) [PMID 21145461]; CUL2 (IntAct/BioGRID) [PMID 21145461]; CUL3 (IntAct/BioGRID) [PMID 21145461, 35563538]; CUL4B (IntAct/BioGRID) [PMID 21145461]; CUL5 (IntAct/BioGRID) [PMID 21145461]; CXCR6 (BioGRID) [PMID 35271311]; CYLD (BioGRID) [PMID 27591049]; DARS1 (BioGRID) [PMID 35271311]; DAXX (BioGRID) [PMID 33961781]; DCAF13 (BioGRID) [PMID 29499938, 37689310]; DCPS (BioGRID) [PMID 29478914]; DCTN2 (BioGRID) [PMID 35271311]; DDRGK1 (BioGRID) [PMID 32807901]; DDX1 (BioGRID) [PMID 35271311]; DDX10 (BioGRID) [PMID 33961781]; DDX21 (BioGRID) [PMID 33961781, 35271311]; DDX23 (BioGRID) [PMID 35271311]; DDX24 (BioGRID) [PMID 35864588]; DDX27 (BioGRID) [PMID 33961781]; DDX3X (BioGRID) [PMID 35271311]; DDX5 (BioGRID) [PMID 22939629, 35271311]; DDX50 (BioGRID) [PMID 33961781]; DDX55 (BioGRID) [PMID 33961781]; DDX56 (IntAct/BioGRID) [PMID 17353931].
RPS16 interacts with DDX6 (IntAct/BioGRID) [PMID 26184334, 35271311]; DHX29 (BioGRID) [PMID 35271311]; DHX30 (BioGRID) [PMID 35271311]; DHX36 (BioGRID) [PMID 33961781]; DHX37 (BioGRID) [PMID 35271311]; DHX57 (BioGRID) [PMID 33961781, 35271311]; DHX9 (BioGRID) [PMID 35271311]; DIMT1 (BioGRID) [PMID 27684187, 35271311]; DKC1 (BioGRID) [PMID 33961781]; DNAH12 (BioGRID) [PMID 24337577]; DNAJC21 (BioGRID) [PMID 35271311]; DOT1L (BioGRID) [PMID 35850772]; DRG1 (BioGRID) [PMID 35271311]; DUX4 (IntAct/BioGRID) [PMID 26816005]; DYNLT3 (BioGRID) [PMID 22863883]; DYRK2 (IntAct/BioGRID) [PMID 32707033]; E2F4 (BIND/BioGRID) [PMID 11799066, 35253629]; E4F1 (IntAct/BioGRID) [PMID 28514442, 33961781]; EBNA1BP2 (BioGRID) [PMID 35271311]; ECT2 (BioGRID) [PMID 31586073]; EDF1 (BioGRID) [PMID 35271311]; EED (BioGRID) [PMID 24457600]; EEF1A1 (BioGRID) [PMID 22939629]; EEF1G (BioGRID) [PMID 35271311]; EEF2 (BioGRID) [PMID 22939629].
RPS16 interacts with EFTUD2 (BioGRID) [PMID 28515276]; EIF1AD (BioGRID) [PMID 35271311]; EIF1B (IntAct/BioGRID) [PMID 17353931, 35271311]; EIF2A (BioGRID) [PMID 22863883]; EIF2AK2 (BioGRID) [PMID 33961781]; EIF2B5 (BioGRID) [PMID 35271311]; EIF2D (BioGRID) [PMID 35271311]; EIF2S1 (BioGRID) [PMID 35271311]; EIF2S2 (BioGRID) [PMID 35271311]; EIF2S3 (BioGRID) [PMID 35271311]; EIF3A (BioGRID) [PMID 35271311]; EIF3B (BioGRID) [PMID 35271311]; EIF3C (BioGRID) [PMID 35271311]; EIF3D (BioGRID) [PMID 35271311]; EIF3E (IntAct/BioGRID) [PMID 26496610, 35271311]; EIF3G (BioGRID) [PMID 35271311]; EIF3H (BioGRID) [PMID 35271311]; EIF3I (BioGRID) [PMID 35271311]; EIF3J (BioGRID) [PMID 35271311]; EIF3K (BioGRID) [PMID 35271311]; EIF3L (BioGRID) [PMID 22863883, 35271311]; EIF3M (BioGRID) [PMID 35271311]; EIF4A1 (BioGRID) [PMID 35271311]; EIF4A2 (BioGRID) [PMID 35271311]; EIF4A3 (BioGRID) [PMID 35271311].
RPS16 interacts with EIF4B (BioGRID) [PMID 29228324, 35271311]; EIF4E (BioGRID) [PMID 35271311]; EIF4G1 (BioGRID) [PMID 35271311]; EIF5 (BioGRID) [PMID 35271311]; EIF6 (IntAct) [PMID 17353931]; ELAVL1 (BioGRID) [PMID 35271311]; EMC4 (BioGRID) [PMID 35271311]; EMC8 (BioGRID) [PMID 35271311]; EMC9 (BioGRID) [PMID 35271311]; ENY2 (BioGRID) [PMID 35271311]; EPRS1 (BioGRID) [PMID 35271311]; ERCC8 (BioGRID) [PMID 37689310]; ERI1 (BioGRID) [PMID 35271311]; ESR1 (IntAct/BioGRID) [PMID 21182205]; ESR2 (IntAct) [PMID 21182203]; ESRRB (BioGRID) [PMID 24189400]; ESYT1 (BioGRID) [PMID 35271311]; EXOSC1 (IntAct/BioGRID) [PMID 26496610, 35271311]; EXOSC10 (BioGRID) [PMID 35271311]; EXOSC2 (BioGRID) [PMID 35271311]; EXOSC4 (BioGRID) [PMID 35271311]; EXOSC5 (IntAct/BioGRID) [PMID 26496610, 35271311]; EXOSC7 (BioGRID) [PMID 35271311]; EXOSC9 (BioGRID) [PMID 35271311]; EZH2 (BioGRID) [PMID 36517590].
RPS16 interacts with FAM177B (IntAct/BioGRID) [PMID 30021884]; FAM98A (BioGRID) [PMID 35271311]; FANCD2 (BioGRID) [PMID 31180492]; FARS2 (BioGRID) [PMID 33961781]; FAU (IntAct/BioGRID) [PMID 22863883, 22939629, 25901680, 26344197, 29143818, 35271311]; FBP1 (BioGRID) [PMID 32041737]; FBXO7 (BioGRID) [PMID 27503909]; FBXW7 (BioGRID) [PMID 33658012]; FEN1 (DIP) [PMID 26751069]; FGF13 (BioGRID) [PMID 33961781]; FGF17 (BioGRID) [PMID 33961781]; FGF8 (IntAct/BioGRID) [PMID 28514442, 33961781]; FMR1 (BioGRID) [PMID 35271311]; FN1 (IntAct/BioGRID) [PMID 19738201]; FOCAD (BioGRID) [PMID 35271311]; FOLR1 (BioGRID) [PMID 34185411]; FTSJ3 (BioGRID) [PMID 35271311]; FUS (IntAct) [PMID 27460707]; FXR1 (BioGRID) [PMID 35271311]; FXR2 (BioGRID) [PMID 35271311]; FZR1 (BioGRID) [PMID 33306668]; G3BP2 (BioGRID) [PMID 35271311]; GABARAP (IntAct) [PMID 20562859]; GABARAPL1 (IntAct) [PMID 20562859]; GABARAPL2 (IntAct) [PMID 20562859].
RPS16 interacts with GEMIN5 (BioGRID) [PMID 35271311]; GLI4 (BioGRID) [PMID 33961781]; GLYR1 (BioGRID) [PMID 35271311]; GNL2 (BioGRID) [PMID 33961781, 35271311]; GNL3 (BioGRID) [PMID 35271311]; GPATCH11 (BioGRID) [PMID 33961781]; GRB2 (IntAct) [PMID 12577067]; GSPT1 (BioGRID) [PMID 35271311]; GTF3C3 (BioGRID) [PMID 35271311]; GTF3C4 (BioGRID) [PMID 35271311]; GTF3C5 (BioGRID) [PMID 35271311]; GTPBP4 (BioGRID) [PMID 35271311]; H1-1 (BioGRID) [PMID 33961781]; H1-10 (BioGRID) [PMID 35271311]; H1-3 (BioGRID) [PMID 33961781]; H1-4 (IntAct/BioGRID) [PMID 28514442, 33961781]; H1-5 (BioGRID) [PMID 33961781]; H2AB2 (BioGRID) [PMID 33961781]; H2AB3 (BioGRID) [PMID 33961781]; H2AC11 (BioGRID) [PMID 33961781]; H2AC13 (BioGRID) [PMID 33961781]; H2AC15 (BioGRID) [PMID 33961781]; H2AC16 (BioGRID) [PMID 33961781]; H2AC17 (BioGRID) [PMID 33961781]; H2AC4 (BioGRID) [PMID 33961781].
RPS16 interacts with H2AC8 (BioGRID) [PMID 33961781]; H2AX (IntAct/BioGRID) [PMID 28514442, 33961781]; H4C1 (DIP) [PMID 26751069]; H4C11 (DIP) [PMID 26751069]; H4C12 (DIP) [PMID 26751069]; H4C13 (DIP) [PMID 26751069]; H4C14 (DIP) [PMID 26751069]; H4C15 (DIP) [PMID 26751069]; H4C16 (DIP) [PMID 26751069]; H4C2 (DIP) [PMID 26751069]; H4C3 (DIP) [PMID 26751069]; H4C4 (DIP) [PMID 26751069]; H4C5 (DIP) [PMID 26751069]; H4C6 (DIP) [PMID 26751069]; H4C8 (DIP) [PMID 26751069]; H4C9 (DIP) [PMID 26751069]; HBS1L (BioGRID) [PMID 35271311]; HDAC2 (BioGRID) [PMID 30737378]; HDAC4 (BioGRID) [PMID 27684187]; HDAC6 (BioGRID) [PMID 35676659]; HDLBP (BioGRID) [PMID 35271311]; HELZ2 (BioGRID) [PMID 33961781]; HERPUD1 (BioGRID) [PMID 31699956]; HEXIM1 (BioGRID) [PMID 29845934]; HEY1 (BioGRID) [PMID 27129302].
RPS16 interacts with HMGB1 (IntAct/BioGRID) [PMID 29721183]; HMGB2 (BioGRID) [PMID 35271311]; HNF4A (BIND) [PMID 14988562]; HNRNPA0 (BioGRID) [PMID 35271311]; HNRNPA3 (BioGRID) [PMID 35271311]; HNRNPM (BioGRID) [PMID 22939629]; HNRNPR (BioGRID) [PMID 35271311]; HNRNPU (IntAct/BioGRID) [PMID 22939629, 26496610, 35271311]; HNRNPUL1 (BioGRID) [PMID 35271311]; HOXD13 (BioGRID) [PMID 35271311]; HP1BP3 (BioGRID) [PMID 33961781, 35271311]; HSF1 (BioGRID) [PMID 36339263]; HSP90AA1 (BioGRID) [PMID 22939629]; HSP90AA5P (BioGRID) [PMID 22939629]; HSP90AB1 (BioGRID) [PMID 22939629]; HSPA5 (BioGRID) [PMID 22939629, 36042349]; HSPA8 (BioGRID) [PMID 27684187]; HUWE1 (BioGRID) [PMID 25147182]; IARS1 (BioGRID) [PMID 35271311]; ICAM1 (BioGRID) [PMID 23463506]; IGF1R (BioGRID) [PMID 27684187]; IGF2BP1 (BioGRID) [PMID 35271311]; IGF2BP3 (BioGRID) [PMID 35031058, 35271311]; IGSF8 (BioGRID) [PMID 23463506]; IKBKE (IntAct) [PMID 17353931].
RPS16 interacts with IKBKG (IntAct) [PMID 14743216]; ILF2 (BioGRID) [PMID 22939629, 35271311]; ILF3 (BioGRID) [PMID 22939629, 35271311]; INO80B (BioGRID) [PMID 28561026]; INS (BioGRID) [PMID 32457219]; ITFG1 (BioGRID) [PMID 25437307]; ITGA4 (BioGRID) [PMID 22623428]; JUN (IntAct) [PMID 25609649]; KARS1 (BioGRID) [PMID 35271311]; KAT6A (BioGRID) [PMID 36180891]; KATNB1 (BioGRID) [PMID 37689310]; KATNIP (IntAct) [PMID 26714646]; KBTBD4 (BioGRID) [PMID 33417871]; KIF14 (BioGRID) [PMID 31586073]; KIF20A (BioGRID) [PMID 31586073]; KIF23 (BioGRID) [PMID 31586073]; KNOP1 (BioGRID) [PMID 33961781]; KRI1 (BioGRID) [PMID 33961781, 35271311]; KRR1 (BioGRID) [PMID 33961781]; KRT17 (BioGRID) [PMID 29859926]; KTN1 (BioGRID) [PMID 35271311]; L1TD1 (IntAct) [PMID 25702638]; LARP1 (BioGRID) [PMID 22863883, 35271311]; LARP4 (BioGRID) [PMID 35271311]; LARP4B (BioGRID) [PMID 35271311].
RPS16 interacts with LARP7 (BioGRID) [PMID 18483487, 26725010, 29845934, 33961781, 35271311]; LARS1 (BioGRID) [PMID 35271311]; LAS1L (BioGRID) [PMID 35271311]; LGALS9 (BioGRID) [PMID 31995728]; LIN28A (IntAct) [PMID 34816099]; LIN28B (BioGRID) [PMID 33961781]; LLPH (BioGRID) [PMID 33961781, 35271311]; LOXL2 (BioGRID) [PMID 31409639]; LRRC47 (BioGRID) [PMID 35271311]; LRRC59 (BioGRID) [PMID 32788342, 35271311]; LRRK2 (IntAct) [PMID 24725412, 31046837]; LSG1 (BioGRID) [PMID 35271311]; LSM12 (BioGRID) [PMID 35271311]; LTV1 (BioGRID) [PMID 33961781]; LUC7L2 (BioGRID) [PMID 34907164]; LYAR (IntAct/BioGRID) [PMID 17353931, 35271311]; MAGEB2 (IntAct/BioGRID) [PMID 17353931]; MAP1LC3A (IntAct) [PMID 20562859]; MAP1LC3B (BioGRID) [PMID 33545068]; MAP3K1 (IntAct) [PMID 14743216]; MAP3K14 (IntAct) [PMID 14743216]; MAP3K3 (IntAct) [PMID 14743216]; MAP7D1 (BioGRID) [PMID 35271311]; MAPKAP1 (IntAct) [PMID 21376236]; MAPT (IntAct) [PMID 35063084].
RPS16 interacts with MARS1 (BioGRID) [PMID 35271311]; MBD6 (BioGRID) [PMID 36180891]; MCM2 (BioGRID) [PMID 25963833]; MCRIP1 (BioGRID) [PMID 35271311]; MEPCE (BioGRID) [PMID 29845934, 35271311]; METAP2 (BioGRID) [PMID 35271311]; METTL1 (DIP) [PMID 26751069]; METTL14 (IntAct/BioGRID) [PMID 29507755]; MEX3C (IntAct) [PMID 22863774]; MICALL2 (BioGRID) [PMID 36307841]; MLEC (BioGRID) [PMID 22939629]; MLH1 (IntAct) [PMID 20706999]; MPHOSPH10 (BioGRID) [PMID 33961781]; MRM3 (BioGRID) [PMID 35271311]; MTDH (BioGRID) [PMID 35271311]; MTF1 (BioGRID) [PMID 28416769]; MTHFD1 (BioGRID) [PMID 35271311]; MTHFD1L (BioGRID) [PMID 35271311]; MTOR (IntAct) [PMID 21376236]; MYBBP1A (BioGRID) [PMID 35271311]; MYC (BIND/IntAct/BioGRID) [PMID 12808131, 21150319, 29467282, 35013218, 36424410]; MYCN (BioGRID) [PMID 35013218]; NAA40 (BioGRID) [PMID 33916271, 35271311]; NCAPH (BioGRID) [PMID 35271311]; NCBP1 (IntAct) [PMID 32960270].
RPS16 interacts with NCBP3 (IntAct) [PMID 32960270]; NCL (BioGRID) [PMID 22939629, 27049334, 35271311]; NDRG1 (IntAct/BioGRID/HPRD) [PMID 17220478]; NEDD8 (IntAct/BioGRID) [PMID 18274552, 21145461]; NEIL1 (BioGRID) [PMID 33961781]; NEK4 (IntAct/BioGRID) [PMID 25798074]; NEMF (BioGRID) [PMID 35271311]; NEPRO (BioGRID) [PMID 35271311]; NFKB1 (IntAct) [PMID 25609649]; NFKB2 (IntAct) [PMID 14743216]; NFRKB (BioGRID) [PMID 35271311]; NFX1 (BioGRID) [PMID 31059266]; NIFK (BioGRID) [PMID 35271311]; NINL (BioGRID) [PMID 26485645]; NIP7 (BioGRID) [PMID 35271311]; NKRF (BioGRID) [PMID 35271311]; NMD3 (BioGRID) [PMID 35271311]; NME2 (IntAct) [PMID 17353931]; NMT1 (BioGRID) [PMID 35271311]; NOB1 (BioGRID) [PMID 33961781, 35271311]; NOC4L (BioGRID) [PMID 33961781]; NOG (BioGRID) [PMID 33961781]; NOL12 (BioGRID) [PMID 33961781]; NOMO3 (BioGRID) [PMID 35271311]; NOP14 (BioGRID) [PMID 33961781, 35271311].
RPS16 interacts with NOP2 (BioGRID) [PMID 35271311]; NOP56 (BioGRID) [PMID 12777385, 35271311]; NOP9 (BioGRID) [PMID 33961781]; NPM1 (IntAct/BioGRID) [PMID 26496610]; NR2C2 (BioGRID) [PMID 30463901]; NSA2 (BioGRID) [PMID 33961781]; NSD2 (BioGRID) [PMID 35271311]; NSUN2 (BioGRID) [PMID 35271311]; NUDCD2 (BioGRID) [PMID 32665550]; NUFIP2 (BioGRID) [PMID 35271311]; OXER1 (BioGRID) [PMID 31699956]; PA2G4 (BioGRID) [PMID 35271311]; PABPC1 (BioGRID) [PMID 26344197, 35271311]; PABPC4 (BioGRID) [PMID 35271311]; PAFAH1B1 (BioGRID) [PMID 37689310]; PAGE4 (BioGRID) [PMID 32698014]; PAK4 (IntAct) [PMID 29100370]; PAN2 (BioGRID) [PMID 23398456]; PARN (BioGRID) [PMID 33961781]; PATZ1 (BioGRID) [PMID 33961781]; PBRM1 (BioGRID) [PMID 35271311]; PCBP1 (BioGRID) [PMID 27684187]; PCNA (DIP) [PMID 26751069]; PDCD11 (BioGRID) [PMID 33961781]; PDCD2 (BioGRID) [PMID 35271311].
RPS16 interacts with PDCD4 (BioGRID) [PMID 35271311]; PDZD8 (BioGRID) [PMID 35271311]; PHB1 (BioGRID) [PMID 27025967]; PHF10 (BioGRID) [PMID 35271311]; PIAS1 (BioGRID) [PMID 34537242]; PIH1D1 (BioGRID) [PMID 28515276]; PINK1 (BioGRID) [PMID 31300519]; PINX1 (IntAct/BioGRID) [PMID 17353931]; PIP5K1A (BioGRID) [PMID 33961781]; PLEKHA4 (BioGRID) [PMID 31091453]; PNO1 (BioGRID) [PMID 35271311]; POC1B (BioGRID) [PMID 37689310]; POP1 (BioGRID) [PMID 35271311]; POP7 (BioGRID) [PMID 35271311]; PPAN (BioGRID) [PMID 35271311]; PPP1CA (BioGRID) [PMID 29669786]; PPT2 (BioGRID) [PMID 22939629]; PRC1 (BioGRID) [PMID 31586073]; PRDM10 (BioGRID) [PMID 33961781]; PRDM15 (BioGRID) [PMID 33961781]; PRKAB2 (IntAct) [PMID 24625528]; PRKN (BioGRID) [PMID 24244333, 32929329, 35256949, 35509820]; PRPF3 (BioGRID) [PMID 35271311]; PRPF4 (BioGRID) [PMID 35271311]; PRPF8 (BioGRID) [PMID 28515276].
RPS16 interacts with PRR3 (BioGRID) [PMID 33961781]; PRRC2A (BioGRID) [PMID 35271311]; PRRC2B (BioGRID) [PMID 35271311]; PRRC2C (BioGRID) [PMID 35271311]; PSMD9 (BioGRID) [PMID 34077860]; PSPC1 (BioGRID) [PMID 35271311]; PURG (BioGRID) [PMID 33961781]; PVT1 (BioGRID) [PMID 31699956]; PYM1 (IntAct/BioGRID) [PMID 22863883, 28514442]; QARS1 (BioGRID) [PMID 35271311]; RACK1 (IntAct/BioGRID) [PMID 22863883, 25901680, 29143818, 35271311]; RAD21 (BioGRID) [PMID 22145905]; RARA (BioGRID) [PMID 26496610]; RARS1 (BioGRID) [PMID 35271311]; RBM19 (BioGRID) [PMID 33961781]; RBM25 (IntAct/BioGRID) [PMID 30021884]; RBM28 (BioGRID) [PMID 35271311]; RBM39 (BioGRID) [PMID 28302793, 35271311]; RBM42 (BioGRID) [PMID 35271311]; RBM45 (IntAct/BioGRID) [PMID 26979993]; RBM8A (IntAct/BioGRID) [PMID 19417104, 35271311]; RC3H1 (BioGRID) [PMID 26170170, 30209976]; RC3H2 (BioGRID) [PMID 30209976]; RCHY1 (BioGRID) [PMID 34091597]; RECQL4 (BioGRID) [PMID 29229926].
RPS16 interacts with RELA (IntAct) [PMID 14743216]; REST (BioGRID) [PMID 27976729]; RFC1 (BioGRID) [PMID 35271311]; RFC2 (BioGRID) [PMID 35271311]; RFC4 (BioGRID) [PMID 35271311]; RICTOR (IntAct) [PMID 21376236]; RIGI (BioGRID) [PMID 32513696]; RIN3 (BioGRID) [PMID 32552912]; RIOK1 (BioGRID) [PMID 21081503]; RIOK2 (BioGRID) [PMID 33961781]; RIOK3 (BioGRID) [PMID 35271311]; RIOX2 (BioGRID) [PMID 35271311]; RNF113A (BioGRID) [PMID 35819319]; RNF123 (BioGRID) [PMID 29676528]; RNF31 (BioGRID) [PMID 27545878]; RPF1 (IntAct/BioGRID) [PMID 28514442, 33961781]; RPL10 (IntAct/BioGRID) [PMID 22939629, 26344197, 26496610, 35271311]; RPL10A (IntAct/BioGRID) [PMID 22939629, 25901680, 26344197, 29143818, 35271311]; RPL10L (IntAct/BioGRID) [PMID 22939629, 25901680, 29143818]; RPL11 (IntAct/BioGRID) [PMID 22939629, 25901680, 26344197, 29143818, 35271311]; RPL12 (BioGRID) [PMID 22939629, 26344197]; RPL13 (IntAct/BioGRID) [PMID 22939629, 25901680, 26344197, 29143818, 35271311]; RPL13A (IntAct/BioGRID) [PMID 25901680, 26344197, 29143818, 35271311]; RPL14 (IntAct/BioGRID) [PMID 22939629, 25901680, 26344197, 29143818, 35271311]; RPL15 (IntAct/BioGRID) [PMID 22939629, 25901680, 26344197, 29143818, 35271311].